papillary renal cell carcinoma
Xenopus tropicalis, Alliance of Genome Resources disease annotations

A renal cell carcinoma that is characterized by the development of multiple, bilateral papillary renal tumors.

Identifier: DOID:4465
Synonyms: chromophil carcinoma of kidney; papillary kidney carcinoma; papillary renal cell carcinoma 1; PAPILLARY RENAL CELL CARCINOMA TYPE 1; RCCP1; sporadic papillary renal cell carcinoma
Parent terms: is a papillary carcinoma; is a renal cell carcinoma
Evidence codes: IEA electronic annotation

Associated genes (3):
- met (MET proto-oncogene, receptor tyrosine kinase): implicated via orthology, IEA based on MET (Hsa)
- myc (MYC proto-oncogene, bHLH transcription factor): marker via orthology, IEA based on MYC (Hsa)
- prcc (proline rich mitotic checkpoint control factor): implicated via orthology, IEA based on PRCC (Hsa)
